PITX3 (paired like homeodomain 3)
Homo sapiens, DoRothEA, low-confidence levels D and E

Confidence scale: A (highest, curated) to E (lowest, predicted from motifs or co-expression)

Confidence E, positive mode of regulation (406):
ABCC1, ABCC3, ACADVL, ACIN1, ACSF2, ACTBL2, ADAMTSL1, ADGRD1, ALDH3A1, ALDOC, ALG10, ALG10B, ALMS1, ALPK2, AMMECR1, ANKRD13B, ANKS1B, ANXA10, AP1S2, AP5B1, AQP1, AQR, ARAP3, ARHGDIA, ARHGEF7,
ASCL5, ASTL, ASXL1, ATAD3B, ATF7, ATP11B, ATP2A1, ATP6V1G3, BAALC, BBOF1, BCKDHA, BDP1, BNC1, C2CD2, C3orf52, C6orf15, C6orf52, C6orf62, CABP4, CACNA1F, CAMK2A, CAMKMT, CAND1, CASTOR1, CCDC182,
CCDC85A, CCDC88B, CCND2, CCR10, CD82, CDC7, CDH9, CDKN2B, CENPF, CEP126, CEP164, CEP63, CERT1, CFAP53, CFLAR, CHMP4A, CIRSR, CISD1, CIZ1, CLEC4M, CLIC1, CLIC6, CLRN3, CNPY1, CNTNAP1,
COMMD7, COMT, COPB2, COPZ1, CPPED1, CPS1, CREB3, CSF2RA, CTSG, CXorf49B, DCAF10, DDX60, DHX32, DNAJC14, DNMT3L, DOCK11, DSCR4, DSCR8, DSTYK, DZIP3, EAPP, EFS, EIF1B, ELAVL4, ELL3,
ELOA3DP, ELOA3P, ENOX1, EPHA1, EPHB3, ERCC4, ERI3, ERMAP, ESYT1, EXOC1, EXOSC5, F11R, FAF2, FAM111A, FAM171A2, FARSB, FAT2, FAT4, FGFBP1, FHIP2B, FOXJ1, FUT6, GABRA1, GABRA4, GAD1,
GAL, GAL3ST1, GALR1, GARRE1, GCNT1, GDA, GDNF, GIT1, GLYCTK, GNAS, GNG11, GOLGB1, GPR108, GPR137, GPR50, GPR63, GPRIN3, GPSM3, GRIA1, GSG1, GTF2F1, GTF2IRD1, GUK1, H3C14, HABP4,
HBE1, HECTD3, HKDC1, HLA-G, HLF, HMGCS2, HMGN2, HMX3, HNRNPA3, HOXA3, HOXC5, HPS1, HS3ST3A1, HYPK, IFITM10, IGDCC3, IKZF5, IL11RA, IL16, IL19, IPMK, IQCK, ITGA1, ITGA9, KANK1,
KCNE1, KCNT2, KCTD2, KEL, KIAA0586, KIAA1549L, KLB, KLHL34, KLK6, KRTAP10-6, KRTAP10-7, KRTAP20-3, LANCL1, LAP3, LCA5L, LCORL, LGR6, LHB, LIFR, LIM2, LRIT1, LRRC69, LUZP6, MALL, MALSU1,
MB, MBD1, MBD3L1, MCAM, MCM4, MCM8, ME3, MECR, MED29, MIP, MKRN2, MPDZ, MPV17, MROH7, MRPL22, MSH3, MSLN, MTX3, MYCN, NADK, NBPF9, NCOR2, NCR3, NDRG2, NDST1,
NEB, NECAB1, NEK8, NLRC3, NLRC4, NOP9, NPFF, NPY1R, NR1I3, NR2E1, NRL, NUMA1, OAZ3, OGA, OPA3, OR1L3, OR1Q1, OR4K2, ORC6, OSBPL10, OTUD4, OXNAD1, P2RX6, PAK1IP1, PAQR4,
PCDHGA6, PCM1, PCSK1, PDE4A, PDZD2, PDZK1IP1, PELO, PEX5, PGP, PHF20L1, PHOSPHO1, PHYHIPL, PIGT, PLA2G7, PLEKHB2, PODNL1, PPIP5K1, PPP1R1A, PPRC1, PRAME, PRCD, PRDM7, PROM1, PRPH, PRRC1,
PRSS42P, PSMB10, PSME3, PUS1, PXDNL, QSER1, RAB13, RAB26, RALGAPA1, RASAL3, RASGEF1C, RCC1L, RDH10, REPS2, RETNLB, RFFL, RGS6, RIMBP2, RNF19A, RNF212B, RPL7, RS1, S100PBP, SARM1, SATB2,
SBF2, SCAF11, SCRN3, SCUBE3, SDCBP2, SDR39U1, SEC14L3, SEC14L4, SECISBP2, SEMA3B, SEMA5A, SEPTIN11, SERINC4, SERPINB10, SERPINB12, SERPING1, SETD5, SF1, SFXN5, SH3PXD2B, SIN3B, SIRT2, SLAIN1, SLAIN2, SLC16A14,
SLC25A31, SLC35A1, SLC35F2, SLC36A4, SLC44A4, SLC66A1LP, SLC68A1, SMG1, SORBS3, SOX14, SPG21, SRGAP2C, SSBP2, STAG3, STAT4, STK32C, SUCNR1, SUFU, SUPT5H, SYCE1, TAF8, TARS3, TAS2R42, TBC1D22A, TBC1D31,
TCF4, TCHH, TCN2, TDRD5, TEFM, TEP1, TFDP2, TFIP11, TGM1, TH, THRB, TIMM9, TM9SF1, TMCC2, TMEM120A, TMEM183A, TMEM217, TMEM268, TMSB15A, TNFSF8, TNIK, TNPO2, TNRC6A, TNRC6B, TPM4,
TREM2, TRMT10A, TRPM1, TSTD1, TTLL1, TUBA1B, TUBA4A, TUBB8, TXNRD2, UBA1, UBFD1, UBL7, UBXN11, UROD, USP18, USP42, VPS13B, WASHC1, WDPCP, WDR64, WFDC10B, WNK4, XPO1, YTHDC1, ZDHHC12,
ZDHHC3, ZFP30, ZIC4, ZNF385A, ZNF45, ZNF775
